Organism: Rattus norvegicus
Source: miEAA, miRBase Seed family mature

microRNAs (1):
rno-miR-216b-5p

microRNA set: AAUCUCU
